Factor: PPARG (peroxisome proliferator activated receptor gamma)
Organism: Homo sapiens
Source: GTRD 20.06 (part 4 of 11)
Method: at least one ChIP-seq meta-cluster of the factor in the promoter, -1000 to +100 bp from the transcription start site

Bound genes, continued:
ZBTB11 DDX12B RXYLT1 CFAP68 ACO1 C20orf202 ENSG00000256482 FN3K MIR3166 LOC100533708 MIR6762 STAG3L5P ENSG00000229112 CARNS1 SPIDR CERS5 RPP40 IQCJ-SCHIP1 SLC51B ENSG00000244541 EPB41L1 HCLS1 MIR1282 PI4KB IRAG1-AS1
IZUMO1 ENSG00000279109 UGT1A4 LINC00661 MAP3K4 ENSG00000224854 AL591926.5 PSME1 PDHB AP000915.1 SRBD1 AP000962.1 ENSG00000268758 TEPSIN MFN2 ENSG00000267153 AC020594.1 LIPT2 SPMIP6 RAB44 LRRC8B LAT2 ENSG00000227511 LCE3A PSENEN
MYH11 ACBD7 GREB1 SRP72P1 ENSG00000214018 RAB33B-AS1 ENSG00000270739 LOC100420127 ATF5 PDCD11 ENSG00000258527 MIR2113 RNA5SP223 ERCC3 NOMO3 IGF2BP1 LINC01298 FAHD2B DNAJB9 LINC00339 TLL2 ORMDL2 AL662844.4 AC007220.1 SPTLC1P1
LOC391092 ENSG00000214425 TAPBPL MOGAT2 MITD1 COX6C LCNL1 RP1 FUT2 AC004830.2 TMEM106B ENSG00000218502 ENSG00000249410 CAMK2G ENSG00000267800 CAPN10 ZBTB18 RAP2A OXCT1 DNAJC3 TTC8 ENSG00000234060 FRY TEX36-AS1 NBEAL2
UGT1A7 VCAN-AS1 ROGDI ENSG00000250424 PSMA2P3 C9 ENSG00000278951 C22orf39 POLB TNFRSF9 LOC105370645 GCLC-AS1 POP5 LOC105370185 ENSG00000230710 DDX11-AS1 IPO11 LOC124900210 POFUT2 DBNDD1 HYPK SNORD12C ZBTB49 AC010531.7 HOXB9
AC127029.2 TRDV3 POLR3B CDK16 AC100827.4 GPR19 VAV3 MIR548AM AL023653.1 SYNPR SLC35E1 ENSG00000248458 AC011939.2 RNU6-272P RGMB-AS1 TCEANC SLC30A6 ENSG00000244753 PDGFA-DT ZRANB3 AL161938.1 DIAPH1-AS1 LOC105370670 NXF5 TLK1
AL645608.2 MVD PLAG1 ENSG00000253582 AC245884.9 ENSG00000198211 IL5RA THAP1 REPIN1 NDUFAB1 LINC02118 ENSG00000267396 ATP8B3 TBX15 LOC105371856 AL359878.1 PLEKHH2 CCP110 DTHD1 DCAF6 TMEM129 FOXL2 NDUFB2 MYO1D LOC100418885
ENSG00000267314 ZNF562 ENSG00000233203 TSPAN6 MCM3AP MTND4LP16 CFAP61 ITPRIPL2 PSMC2P2 KRI1 TZMP1 MIR135A1 ENSG00000270347 HSD17B2 RNU6-1029P AC093424.1 LINC00710 MIR130AHG AC020914.1 MIR3616 RPL10P7 EML1 MRPL43 LOC124902723 AC021818.1
PCBP3 LINC02410 AC046158.2 CDC16 GTF2IRD1P1 CDC14A NFKBIA SCAP MIR4769 TLCD5 ENSG00000271888 LINC00513 MAP1LC3A ENSG00000256098 LINC02623 GPR82 RNU6-1195P IFITM10 MAMSTR KDM1B ZFYVE1 RPL17P50 TMEM260 PGGHG LOC124902827
ITPRID2 AL672277.1 ENSG00000196661 SLC25A22 AC003685.1 GTF2H5 TTC4 CLN3 DDIT4-AS1 LOC124900366 CD33 AP003717.1 ZDHHC11B SLC25A27 AC018695.6 RNU6-502P AL031668.1 AC087392.5 POU2AF2 NPHP3-ACAD11 ENSG00000225639 ENSG00000258285 EARS2 C2orf68 AC090607.4
EGFR DEPDC5 RNA5SP242 ENSG00000236555 BMPER TRAF6 LOC124900530 LINC03008 ENSG00000271002 ENSG00000235050 SLC35A5 NUCKS1P1 ENSG00000242634 U47924.2 RN7SL834P PGM5P4-AS1 ENSG00000264324 AL138767.2 LINC02676 SETDB2 C15orf32 SPG21 CYMP AC009163.7 KRTAP3-4P
AL353593.1 ADA2 LHFPL3-AS1 FOXP4-AS1 AL109614.1 GSDMC SDK1-AS1 AC011396.3 AC009118.1 ENSG00000213513 MRPS27 VPS9D1 PPME1 ENSG00000250304 HAUS6 CMTM8 WBP4 LRRC71 RBM20 AC011456.1 TIPE2 XPO5 ENSG00000259943 MCOLN2 RNF157-AS1
POLR2J MAP4K1 MIR1224 CTDP1 LENG9 FBXL17 CD72 ENSG00000234663 AC007250.1 CSPG4BP CUTC ALMS1 CYCS IQCK STARD13 NAT14 MYBL2 AL021707.7 BLTP3B NR1H2 VMA21 FARSB SAV1 SIGLEC15 RCL1
ENSG00000253379 ENSG00000279114 PRPF4 DUSP28 TRBJ1-5 AP002893.1 AC005160.1 SLC22A2 SLC6A14 ABLIM2 ZNHIT6 PODXL CEP68 MIR5580 CGRRF1 ZNF876P ENSG00000250731 ENSG00000231169 LOC124901355 PATL2 MAGEE1 AC089987.2 RNA5SP265 KRT18P7 HOXD11
DOP1B AC092070.3 ENSG00000259702 RPS4XP14 ZMIZ2 VPS51 AC026471.5 SLC25A20 COMMD3 MAML1 NIFK-AS1 SGK1 LTA4H TSSK5P TUBGCP4 ENSG00000270504 SGCB TOP2A RPL7P4 ENSG00000226427 U62631.1 FABP1 ENSG00000229291 ENSG00000256377 H3C10
MRPL50 MTND3P25 ZNF121 ENSG00000257526 SOCS6 ENSG00000280205 AL136090.1 ENSG00000248696 LRRC37A5P BSN-DT LINC00479 TRIM17 SGMS1 KRTAP5-11 COL26A1 LINC00687 AL121761.1 ENSG00000252993 AHCTF1 ARHGEF18 ENSG00000151327 MTHFD1L MYZAP AC002398.2 MICAL3
TMEM184B-AS1 RASIP1 LINC00543 ENSG00000272259 AC090912.1 MMP16 ZNF577 DLG3 SCART1 CSF2RA PDE1A LCN12 ENSG00000267750 ENSG00000163156 ENSG00000276670 RIBC2 AC123912.2 MYADM LTBP2 ENSG00000237934 C1QTNF5 AC108134.3 MEST RENBP AC020656.2
FAAH2 AC018697.1 MIR548AA1 ENSG00000257336 PTGES ABCB11 RRM2P4 ATG3 AC092140.2 RNU6-1222P FAM20B AC135782.3 ENSG00000272104 STMN1 LINC00310 ENSG00000259595 CCND3P2 KAT2B NOP14 SNORD38B DACT3 VDAC3 PTDSS1 RTCB AL590705.1
JAK1 LINC02610 ENSG00000238139 AL645608.1 R3HDM4 CSPP1 AC007036.3 ENSG00000283421 ENSG00000255786 MIR3671 RNVU1-31 TBC1D4 MBNL1 MTHFD1 CCDC97 AC113361.1 CYB561 LURAP1L-AS1 UBE2E1 CNN2 SLC22A13 LOC124900447 ACSM2B DPYS ENSG00000278791
SETD5 AL159972.1 GLRA3 STXBP1 ARNT2-DT ENSG00000236244 CD164 AL590714.1 ENSG00000239332 MIR4287 BET1 TADA2A NUTM2A-AS1 PIEZO2 SORD2P ENSG00000250071 AARSD1P1 LOC124900329 ING1 HP1BP3 TRAPPC2B ENSG00000257718 GLYATL1 C2orf72 NID1
ECSIT LINC02210 ENSG00000243993 MTFR1L ENSG00000279732 RAB37 NRIP3 PDE1B CCDC102B MTPN RSAD1 COASY SLC12A5 CYP2A7 ENSG00000198526 URM1 MIR1275 LINC02554 ENSG00000244039 ENSG00000270435 SNORD8 GIHCG PMS1 MYH4 ENSG00000234775
AC109347.2 SOCS3-DT RTKN2 RPL32P26 SHPK MIR8088 LRTM3 L34079.2 ITGB8-AS1 ENSG00000253567 RNVU1-4 ENSG00000259238 ZNF689 ENSG00000227261 KPNA3 SLA AL136141.1 SMARCD1 ZNF566 LINC02577 TDO2 PALLD ZZEF1 ENSG00000238268 NME1-NME2
MVB12B AL449423.1 KBTBD11-AS1 GGT5 ANKRD34C-AS1 FO704657.1 GSTM4 ARHGAP4 ENSG00000228477 RNU6-711P ENSG00000225416 EXTL3 C10orf53 XKRX ENSG00000251535 DRC11L POU2AF1 MX1 ENSG00000186369 AP001025.1 RNU6-684P RN7SKP247 CABIN1 ENSG00000232314 ENSG00000266953
ENSG00000259371 WWTR1 DNAJA2-DT SLC38A12 FOXD3-AS1 ENSG00000236473 RNU6-927P ENSG00000250726 AC025773.1 ENSG00000176654 MIR3925 ENSG00000234076 TWF2-DT MTCH2P2 IL11RA CEBPB MIR486-1 MT-TT L3MBTL4-AS1 TMBIM1 ZNF252P PHF2 ENSG00000261094 ENSG00000271414 SPPL2B
IGLC7 AGK-DT RAPGEFL1 ACAD9 WDR83 ENSG00000259279 SYNJ2BP-COX16 ENSG00000267452 PIR MIR4448 CPSF1 ENDOD1 AC136424.2 MAPK8IP2 PPP1R27 TUBB JRK KCNIP4 MSANTD4 CYP27C1 KRT35 OGN TXNRD2 SEC22C RPL5P34
AC010680.1 COL7A1 ENSG00000255159 FUT8 EVI5L PLGRKT ENSG00000230695 ARMC6 NAALADL1 SH2B2 ENSG00000231153 SCARNA23 ENSG00000228323 MEP1A Z99289.2 ENSG00000225964 RNU4-41P MICB MIR4515 CHMP2B DNM1 ENSG00000279337 CRTC3-AS1 AC010768.4 AC023825.2
CKAP2L CSTF3 FHIP1A SCARB2 TRAJ51 RNU6-1188P CHST15 ENSG00000243225 POSTN WDR47 ZNF875 MIR4435-1 ENSG00000242308 KPNA5 ZNF622 DGKA ENSG00000263648 AF233439.2 LRRC46 ARMH2 PTPMT1 ZNF141 PLCZ1 ENSG00000258142 TMPRSS11B
RNU6-912P RNU6-769P RNU6-430P ENSG00000235636 ENSG00000278953 ENSG00000253655 CDK6 OPA1-AS1 LONRF3 SNAI2 ADAMTS12 LOC100288073 CAMSAP2 CCDC137 ENSG00000271596 PHKBP1 KCNK15 HOXB-AS1 PCK2 KCTD14 ENSG00000279713 AL356652.1 AC026368.1 SLC33A1 AL590133.1
KCNJ13 RNU6-1117P IRAK1BP1 FASN GLIS2 DHRS2 CGA ELANE LOC124900236 FKBP7 JADE2 ENSG00000250640 RPL5P21 ETS1 MIR6088 CRB1 ENSG00000256311 PRKAA1 ZNF879 PSG11 TMEM11-DT AC110011.1 ENSG00000224219 NXPE2 ALDH1A3
PPOX YY1AP1 ARHGEF17 CFAP44 AC022467.1 GAPLINC RPS12P13 TMEM187 RNU6-1082P RPL7L1P9 RNU6-784P ENSG00000232091 RN7SL575P DDX3P2 GSX2 ENSG00000265428 ENSG00000234382 ENSG00000237438 MRPS7 SNAI1 ENSG00000260112 RMDN1 AC092620.2 LINC01797 LOC124900305
ENSG00000279450 ENSG00000259827 VWA8-AS1 MIR6891 HLTF-AS1 AL445685.1 NCBP2-AS1 GALNT12 ALG5 AC093799.1 BTG2-DT CSNK1E ST18 TMPRSS9 RN7SL549P LOC124904154 PPP1R1B PISD SNORD46 RNA5SP423 VASH2 NECAB2 PTPN1 PHF6 ENSG00000231808
GTF2IRD1 FCER2 TXNL4A CRYBA4 DISP2 SMAD3-AS1 RPGRIP1 RNU6-1106P ENSG00000239528 RANBP17 AC024132.2 PPP4R2P5 SNX20 RNU6-104P ENSG00000263963 H4C3 ENSG00000228262 AL121992.2 AC051649.1 SNX14 COQ5 AMPD2 OIP5 SPATA2 CMBL
SUCLG2-DT ENSG00000215317 MON1B ATP2A2 PAIP2 LOC100420320 PEX5 RNA5SP406 WDR89 RPL21P33 LOC729532 FKBPL CFAP43 AARS1 ZNF17 XPOTP1 DGAT2-DT ENSG00000259843 AC023389.1 ZNF33A GATAD2B ENSG00000267594 NAXEP1 BTAF1 TPM2
GK5 POLR3GL SIGLEC6 ENSG00000257231 ENSG00000215158 HDAC4-AS1 MSTO1 WDSUB1 RDM1 VPS4A LINC03002 EBPL GINS2 ENSG00000277013 AC018690.1 RAB3IP-DT RNU6-188P AXIN1 AC034213.1 CCDC170 B3GAT3 ENSG00000225448 ENSG00000280530 TXNDC12-AS1 RN7SL285P
RNY1P14 SERPINA1 ACSF3 IGF2BP3 DENND1B HPR RNU2-59P ENSG00000272562 WBP11 PLAU PLAT AP001442.1 GRAMD1B ENSG00000224063 ENSG00000248121 LINC03041 LINC01508 H3C13 ENTPD5 LINC01654 SLC7A15P ENSG00000227589 CHRM1 RNA5SP241 SMC1A
PKD1L3 FBXL18 DIXDC1 RNU7-71P SNHG12 ENSG00000176659 LOC105370460 AC027796.5 RPS4Y1 AC027097.2 ENSG00000224027 CHAC2 LOC105377858 ENSG00000261723 TBX6 ENSG00000260905 ENSG00000266288 MS4A7 AASDH SMARCA5 ENSG00000227722 TAF1A P2RX1 ENSG00000241651 PPEF1-AS1
ENSG00000257404 AMOTL1 FGF8 RGS19 AL136131.2 RNU6-490P HEBP2 HLA-DRB5 SIGLEC12 SNHG11 TWNK RNU6-1026P MIR648 REPS1 TATDN1 RPS12 ZNF597 AC007991.3 ENSG00000232081 NCAPD2 ENSG00000231513 CLIP4 Z82244.2 ENSG00000214825 MMP2
ENSG00000273674 NUP62 AC103925.1 AC005410.2 AL136304.1 IFRD1 ENSG00000242119 AC008906.1 PTX3 KCNK3 BRD9 IQCK-AS1 ENSG00000272021 RESP18 AC127002.2 CCSAP AL122023.1 MKNK1 PRKACA WDR75 ENSG00000203546 USP6 AC005329.2 ABHD11 P4HB
DMRTA2 RNU6-497P ENSG00000214031 MT-RNR2 PRTFDC1 ENPP7P8 CASC18 SLX9 SMIM7 CHRNA1 AL391869.1 RNU7-111P RPL6P10 AC090409.2 ENSG00000233708 ANTXRL C3orf62 CCDC110 DMC1 DDX25 PDHA1P1 HIPK4 CLUH ENSG00000214900 MIR6124
PKP3 RPL12P25 RNU1-125P AP003119.1 SRPK1 TSPAN18 NCOA3 CLINT1 BRD10 NBPF3 HMGB1P7 ENSG00000279452 ETNPPL CLEC1A AC003982.1 TSSK3 ENSG00000237180 YPEL3-DT KIFC1 AL662791.1 IGFN1 TSPAN33 MTUS1-DT IBA57 ENSG00000267402
BOD1 RSF1 ENSG00000230647 E2F1 CCT8L1P COMMD8 ENSG00000218749 GLI3 PLCG1 TBC1D3JP NIPA1 STXBP5 ENSG00000275312 RPL21P25 ADAMTSL2 ENSG00000263345 HTATIP2 MIR1299 RN7SL771P ENSG00000250247 ERVH48-1 LINC00517 GGTA1 AL356740.3 ENSG00000283117
AC069148.1 ENSG00000274086 RNU6ATAC9P ZFP91P1 CMYA5 SLC11A1 ENSG00000229365 CABYR AC096996.2 RHOB USE1 ENSG00000219222 CCDC196 ARVCF PTP4A3 CSPG4 DPY19L2P5 ZFAS1 FYB2 KIDINS220 MTCO3P40 RNA5SP378 AL353771.1 MEIS3P2 PACSIN3
ENSG00000215515 CELF2-AS1 AC090948.1 SORCS2 SRD5A1 HES3 THAP8 CDK10 GPRIN2 CFAP53 RPS18 AC066612.2 SAXO2 FDXR CARS2 TYMS DANCR SNRNP48 WFDC2 TRIM46 CPEB4 IP6K2 RNA5SP425 ATP6V0D1 KCNB1
PDCD2L ENSG00000235782 PTGES3P4 ASCC1 HACL1 ENSG00000228548 UBE3C GGACT LRRC37A3 CSRP2 CDC42BPA EIF4E CEP89 AL354813.1 NME2 NAV2-AS4 LINC00330 CLDN10 WT1-AS TMEM87B RNU6-867P MIR548O ENSG00000242444 ARHGEF19 EEF1AKMT1
ANK1 IMMT PPDPFL PLEKHF1 TGFBR2 MIR543 ENSG00000257052 AC004241.2 DSCR10 RNA5SP206 AL138760.1 TRGV10 PFN5P CRHR1 FAM47E HPN ENSG00000242293 ENSG00000279273 C7orf25 ENSG00000235592 CYP46A1 CTLA4 NF2 C8orf34-AS1 C18orf32
KRT34 MIR1302-5 AC079799.1 ENSG00000226415 LHX2 GPN3 MIR7849 ENSG00000274342 RIPK1 ENSG00000236580 LINC02293 ENSG00000228974 SLC15A2 ENSG00000258017 MIR6882 RAD52 USF3 LRP3 SPATA41 ENSG00000267315 LIPA LRP2BP-AS1 ENSG00000244265 LOC102723838 ENSG00000180019
TMEM191A AL450263.1 PDIA6 LINC02593 TRAJ10 RPS29P14 MYL4 ENSG00000236153 FAAP20 DLG4 C1QTNF3 ENSG00000231079 DEPDC4 RPL12 PGAP4 SBF2-AS1 GCKR OSER1-DT HSP90AB1 RNU4ATAC9P ENSG00000278020 ENSG00000244879 GFRA2 MRPL32 AJ003147.2
AC009495.2 GPX8 PPIP5K2 GRID2 KNCN ENSG00000231712 LRRN3 WLS SELENOS PRKD1 NMUR1 ENSG00000232742 ARHGAP28 CHST4 MIR17HG LOC105370047 ENTPD4 WDR5B AC091769.2 SCFD1 ENSG00000213701 TRPM4 ZNF480 ENSG00000278999 DCDC1
FBXL14 KRT87P RN7SKP66 AC012676.3 RORA-AS1 ENSG00000260669 ENSG00000252284 AC044802.2 KHK WASF1 HORMAD2 ENSG00000270177 RPS17P16 HLF KIAA1671-AS1 AFMID ENSG00000255339 ENSG00000224459 EREG AC034223.1 CYP39A1 COL18A1 GAPDHP16 LZIC ACADSB
MIR3164 MAD2L1BP DLEU7-AS1 ENSG00000231139 TENM2 ENSG00000215878 ENSG00000267228 ZNF641 RAB6C BCAR1 ENSG00000254780 LOC124904542 ENSG00000278013 UBE2N AC018946.1 OXR1 ENSG00000236814 ENSG00000249406 FCRL3 LINC00943 AC000067.1 STARD3NL MIR3681HG ENSG00000214578 EIF1AY
SFT2D1 TOP3A ENSG00000262730 VPREB3 DCAF12L2 ENSG00000280362 TSLIG2 ENSG00000254145 RPS27AP19 MYL6B LOC100128093 SNAI3-AS1 WASHC2A MAD2L2 LYRM2 AL031429.2 HNRNPH2 LSP1 ENSG00000283253 APAF1 TDG MIPEP STARD3 RNU7-148P DCAF8-DT
RUMY1 RNU6-540P NDUFA12 RN7SL714P ENSG00000276418 MIR4999 ENSG00000151611 ZNF965P ZNF704 NMD3 THUMPD1 MAB21L4 ENSG00000279838 CBR1 OR4D2 FBXL6 LINC02724 EP300 ZNF428 VPS54 MUC19 ENSG00000267986 AC026401.2 ENSG00000276100 THAP2
DSTN IGHVII-44-2 VARS2 GAS2L3 TAT-AS1 ZNF582 ADGRE3 TRIM7 RNU6-112P SPATA21 CLEC10A ALKBH3 AP000915.2 AC013549.3 DUS3L ENSG00000223452 ENSG00000226843 ENSG00000280241 ENSG00000259899 ENSG00000235382 UPP1 LINC02015 SMPX SMPD4 CCDC66
ENSG00000228201 SLC9D1 TOMM34 TOB1-AS1 TNFSF13 RNU6-1013P ANKRD19P GTF2IP5 SPTLC1P5 ZNF81 ENSG00000250609 PECR TUSC2 BRMS1L MYBL1 MIR4674 DNAAF8 CXCR2 ENSG00000270780 IGSF22 ENSG00000276179 BAD ENSG00000271656 SAMD12 AC084871.1
MYO5A LINC01271 MDFIC ABLIM1 PPP1R35-AS1 AL355803.1 ENSG00000227329 RNU6-2 TMEM119 RCN2 ENSG00000213642 CYP2C8 HLMR1 LOC645266 HNRNPM TRIM67 HNRNPL ADCY4 G6PC1 RPL23AP49 PPP3R1 SLC16A5 HNMT ENSG00000229878 ENSG00000275630
AC104794.3 LRFN3 MIA SLCO6A1 ADPRM ENSG00000279285 MYL12A RNU1-91P ENSG00000253013 TRAV14DV4 ENSG00000224493 ELAC2 ANKLE1 NCOA6 ENSG00000255669 LOC124904686 AC078883.2 AC013762.1 WDFY2 GLRA2 ENSG00000258531 AHCYL1 MICOS10 RFNG HSPB6
MIR593 FERMT1 ENSG00000278918 CCDC92 AP001318.1 ENSG00000270132 TYW3 AQP6 HNRNPUL2-BSCL2 RP9 RPS9P2 CS THAP6 UBR5 DDHD1-DT SLC25A26 TJP2 ENSG00000231937 MTO1 RNA5SP429 EML2-AS1 ENSG00000181977 GLRX GSTT4 PCIF1
UBL7-DT MEF2D ALX3 POFUT4 POC5 GCK ENSG00000270960 ENSG00000259957 MPPED1 AKAP2 XKR8 ENSG00000235549 CD276 PIK3CA-DT ENSG00000258539 SPRY4 AP003559.1 ARMH4 ENSG00000246263 LINC00689 MITF DAP-DT LINC02985 SPHK1 AC005757.1
LINC02703 MYORG ENSG00000233396 MPP1 PLAGL2 RHBDD3 AC007347.1 RTL10 TMEM209 OR10R2 AVEN RPS6P24 DDX11L5 ABCA13 RPL7AP52 TAF4B PTER ENSG00000224367 WWC1 ZNF45 OCIAD1 RPL21P12 LRRD1 COPB1 PSPC1
TRAJ52 ENSG00000223653 SNORA48B PPP1R2C AC245884.1 ENSG00000240621 RFX2-AS1 MT-TR ZNF609 LOC105377198 ENSG00000213170 SNORA75B AL160408.5 POU6F2 SLC9A5 TGM5 MASP2 MIGA1 KCNS1 CRH CYTOR RN7SKP83 TMEM169 ZNF587 NEB
LTB4R AHI1 EHBP1-AS1 UGT2A2 AL365181.1 OSER1 USP41P SMC3 AC019130.1 AC110760.1 ENSG00000229593 ZNF594-DT AC011455.1 RNU6-543P RNU6-1165P BTD AC012170.3 ENSG00000270690 AC103808.5 ENSG00000233766 HSPE1P26 ATP6V1G2-DDX39B AL358394.1 CCDC42 AC090099.1
NEK3 KLHL26 RAET1E PFDN5 UBE2E2 LINC02068 AP002761.2 STAG3 RPRM PLEKHO2 CHRAC1 TNKS ENSG00000259296 NEURL3 ADAMTS13 MARK2 YIPF7 LOC101927413 DPF2 LOC124904813 LCP2 KCTD11 RNA5SP431 RN7SL811P MIR187
MRPS30 ENSG00000260657 CDC34 RCC2 MIR4524A KCNT1 BLVRA ENSG00000249209 FKBP14 FGG MYOZ1 AL031717.1 WNT9B SLC25A43 CCNB3 CISTR ZNF398 RBM24 SHOC2 MGMT RNF225 GABRE AC060766.4 RNU6-154P STIM2
ENSG00000275784 TSKS VDAC2 ASB9 IGKC PCDHB12 FKBP15 ZNF624 TRAJ23 KMT5B AP1S1 MNT IGSF11 OR13C1P AC079790.1 ENSG00000270084 LOC102724023 SLC29A1 VAMP1 CIT PPARG PILRA LINC02009 YBX3 MIR181C
FBXL8 CAPN14 APC ENSG00000227616 MIR4783 IL10RB MTND5P28 ENSG00000215067 LINC01101 SYNE3 PSMD6-AS2 AQP5-AS1 TAGLN3 SEMA3B ROR2 ALG1L11P TRAPPC5 RASGRP3 YAP1 MOB3A LINC00613 AC103769.1 LY86-AS1 AP000317.1 AP000757.2
STXBP2 RPS15A PIH1D1 DCTPP1 LRRC8C-DT TMEM132B POLDIP2 RHCE ENSG00000234041 ENSG00000230418 ARHGAP29-AS1 ZNF22 FAM187B PLXNA4-AS2 GINS4 AC091043.1 EPB42 PTPRJ RN7SL44P KLRC2 ST8SIA1 JMJD6 AC008277.1 MIR3131 PDCD1LG2
PTP4A1P5 AC126763.1 ENSG00000226962 LMTK1 SNX19 MRFAP1 MORC3 IFNA20P AP005131.1 GTPBP3 MIR3945 MAST1 AP002340.1 ZNF589 LOC102724684 AC003035.2 RANBP10 PEX13 P2RX4 ENSG00000273618 ATG4D IGFBP6 ENSG00000273007 ENSG00000254943 EPB41L5
ENSG00000220804 H2AC7 MSTN RNF24 EIF4A1P1 ENSG00000215124 BHLHA15 PDE2A-AS1 ABAT LINC02093 IGSF1 MXD4 AC008507.2 LGR5 LINC02955 ENSG00000279203 ENSG00000254010 ENSG00000262660 AC010542.5 TTYH3 RNF216P1 ENSG00000186466 ENSG00000270024 AL022311.1 ENSG00000212961
RBM12 LINC01962 CAV2 RGS5-AS1 PALMD SPAST MIAT ENSG00000230910 LRRC23 MIS18BP1 C8orf33 MAIP1 LSR ADAMTS19 LOC105376713 IFI27L2 SERINC4 ENSG00000229585 ENTPD7 KCTD12 SDF4 TCEAL9 LOC100132834 BRME1 ENSG00000255921
RNU6-657P TMEM183AP4 TOGARAM1 LINC00460 AL157709.1 ENSG00000257763 EDEM3 MIR744 PSMD7 CST12P ENSG00000226521 SBNO2 PREPL IGKV2-30 ST3GAL5 ENSG00000280107 AC008569.1 MMP28 ENSG00000253852 TIGAR MIR5197 ENSG00000278638 RYR1 AL031666.3 ENSG00000224689
DPYSL5 ACADL ETV4 GPATCH4 PHLDB1 ENSG00000224795 EEPD1 COP1 RABL3 ENSG00000254455 ESAM TIRAP-AS1 LOC105378482 AC004870.2 C2CD3 AC063962.1 IFNA1 LLGL1 PPAN-P2RY11 RPL35 CCNQ AC012363.2 ISM1 NHLRC2 MMP26
ENSG00000258677 ENSG00000254512 MAGOH MPC2 RN7SL743P AL078581.3 RNU5D-1 MIS18A-AS1 CYLD LINC01890 ENSG00000228957 VPS25 SCARNA12 PRELID1P1 ZMPSTE24 ORC3 CCNI SERTAD4 AL121768.1 TAF1A-AS1 TCTN1 GET3 ENSG00000279365 CARD9 AC008083.3
RHOQ-AS1 MTND2P40 TSEN15 ENSG00000255933 SETP11 FCGRT AC004233.1 RPS21 AC093802.2 MIR4795 MIR6499 ENSG00000172971 S100A1 NHERF2 OR5B12 ENSG00000255780 MIR3684 PCDHB13 AC090539.1 ENSG00000279482 RPL6 AC108693.2 GDPGP1 AC009511.2 PGLS-DT
GOT2 RAB17 RPS21P5 PNPLA1 ENSG00000236021 DEGS1 SKAP1-AS2 MT1E AC254633.1 GARIN5A GPAT3 GLIS3 TBCC RNU6-628P LOC124900349 SSBL5P MBD1 SDK2 GGPS1 AC006042.4 INSYN1 LOC105374041 ENSG00000222460 LOC100289230 ENSG00000280103
PICK1 GMNN SUGT1P4-STRA6LP-CCDC180 CDC123 ENSG00000248821 ZNF292 AC009955.2 NFIL3 ENSG00000272384 CDC42EP2 RN7SL351P RTN4RL1-AS1 MTF2 MGAT1 ENSG00000264093 CASC23 ENSG00000273345 AC127496.5 AC073657.1 ELMOD3 BSPRY DACH1 RAD1 ENSG00000260774 AC008840.1
ENSG00000255726 ZBTB4 NOC3L ERN2 CAVIN2 GNG7 RAP1A AVPR2 AC013403.2 ENSG00000249740 TMEM170B ZNF160 DIPK2B OR6U2P SOX6 ART1 GNL2 ENSG00000254678 AC093484.2 FOXQ1 ENSG00000233963 LOC105370921 ALPK1 NOC2L UPK3B
SYNC AC084365.1 ENSG00000280152 NDUFA5 SPINT1-AS1 CHKB SPATA1 ZNF660 SERP2 AC010776.3 ENSG00000271483 AC096745.2 PPP1R3C WDR83OS ZCWPW2 CLN5 UBQLN4 CNTNAP1 ENSG00000223866 ENSG00000281676 TRAJ56 MIR4726 TM7SF2 C1QA AL596442.2
FBXL2 AC007922.1 YWHAG QARS1 MED14 AC051619.8 AC007906.1 ENSG00000267714 RNU6ATAC14P AC009271.1 ASB10 ZIC2 IL20RB RNU1-82P MKRN2 ENSG00000258179 AC027307.1 GPX1 LOC124900430 AC012366.1 LOC101929104 LINC00374 ENSG00000225943 ENSG00000260865 ANKRD9
SOX9-AS1 ARHGEF12 INSIG1 TMCO1 AC136475.3 RPL23 RNU6-1333P CCM2 ENSG00000230258 HSPA8 AL139246.4 MIR6835 MIR7978 ENSG00000267725 CD86 ENSG00000225779 MIR5092 TCP11L1 COXFA4 ADAM8 TNFRSF1B TRAPPC10 CCDC190 ENSG00000228067 CBX8
ENSG00000267422 RUVBL1 MRM2 RNU6-934P ARID3B TAS2R64P GNPDA1 CBX3P2 AC068987.3 ENSG00000238141 POLR2B WDR76 ENSG00000255730 RN7SKP130 S100P SNORD60 MT-CO3 ANP32E CSKMT TAFAZZIN NUAK1 MIR4632 TRGV5P BTNL9 RN7SL443P
ZC3H7B COMMD5 TAT KDM1A ZNF786 ENSG00000241143 OR51P1P ST20-MTHFS OR13E1P CYBA AC025766.1 SEC23IP DGKH CT75 RAP1GDS1 BTBD8 RPL17P17 BATF3 A2M-AS1 RPS6KA5 AC021491.3 CYP2T1P RNY3P11 KAT8 ARHGEF37
STRAP MAP4K3-DT PES1 SMIM31 LONRF1 ENSG00000273009 ENSG00000213400 BDKRB2 ENSG00000270385 ENSG00000268581 AP001628.2 LINC00467 H2AJ CHST5 ENSG00000229107 IGSF10 PDZK1 AC083843.2 RPS6KA4 SURF6 AC009088.2 MIR98 LCT ENSG00000215154 NRF1
RHOF LOC124900311 MIR584 MIR3622B ENSG00000213509 CIMIP7 ENSG00000248092 NBEAP2 PITX2 AC135178.6 TPO DMXL1 ENSG00000218073 NRIP3-DT SPATA22 APTR GACAT2 SH2D1B CAT SNORA12 ENSG00000231529 TMX3 EVX1-AS RNA5SP424 TMEM196
BAG2 TG ATP6V0C ENSG00000237361 RELL1 CMTR2 POLL RNU2-49P SFTA3 AC015917.2 ENSG00000230612 RPS3AP44 ENSG00000272282 AFAP1-AS1 DVL2 ENSG00000267129 RAD21 LINC00839 RN7SL76P AC090510.3 HEXB ENSG00000250979 AC004803.1 SLC10A3 H2BC27P
CYB5D1 DAD1 RPS10P6 MIR4526 ENSG00000236963 MTX2 ZNF664 NAGS RDH5 SRSF4 AC091564.6 OR2Y1 HIKESHI CATSPER2 CNOT10 SNRPE PIK3C2A GALNT5 KRT72 CCDC181 GARRE1 P3R3URF-PIK3R3 AL136985.2 MIR155HG ENSG00000226886
MOB3C CD200R1L SH3KBP1 GBP1P1 ENSG00000237217 OAT SERPING1 AKAP6 ENSG00000277828 PRDX5 AC004828.1 LINC01970 MSL2 PFKFB4 CEACAM6 AL611929.1 MRPL41 FGD5-AS1 ENSG00000274922 DCAF1 AC010463.2 RRP36 PIEZO1 RN7SKP38 AC110597.3
MAPRE3-AS1 ENSG00000148362 ENSG00000226329 SRRM1 RNASEH2B SPDL1 RNU6-919P ENSG00000278513 LAMTOR2 DOK4 SUGT1 TNNI3K ENSG00000258565 RBAK FHOD1 ZNF217 TRPV1 AC073517.1 MYO10 RN7SL574P AC084262.1 DMRT2 PTAFR MIR562 ATXN1L
LSG1 MSR1 C1orf167 RNU6-733P SLC7A7 ALKBH5 MROH6 AC005786.2 LOC105371757 SOCS5P4 ZNF585B AC097468.3 ENSG00000200304 PRKDC ERBB3 ENSG00000264373 ENSG00000230030 PTGR1 AL136115.1 NELFE SATB2-AS1 FAAP24 PLA2G4B RIPOR2 ENSG00000272647
IDH1-AS1 AC012557.2 ACOT2 FAM13C AL133243.2 EVA1A TSC22D1 IQANK1 PTBP2 AC113146.1 CD27 RN7SKP244 CCDC62 RNU7-130P LOC101928053 AC114956.3 SOCS5P5 PPP1R16A PPM1L FAM107B TMEM109 CCDC33-AS1 C11orf58 RPL21P58 AC083799.1
RERE ISCA1 SRPRA CUZD1 C1orf122 ENSG00000283563 LOC107986178 GALNTL6 GALR2 RNU6-943P LINC02587 RNU6-446P ENSG00000232630 SPATS1 EHHADH ENSG00000279152 SEC14L3 LINC02290 GLS SNORD113-4 OTULINL ABCF3 DBR1 SERPINA12 LOC105375878
RNA5SP311 ENSG00000268685 HSPB9 PSMC5 KICS2 STIMATE ENSG00000269776 DPYD ALDOA TLE3 AC009137.1 POGLUT2 AC136475.9 EIF3J FXYD2 LINC00656 NDUFA3 C20orf141 LOC124900351 AC087565.2 FKBP8 RBM8A HSD17B14 HADHB SRGAP2
ANO7 NAA11 MRLN RNU6-238P ANKFY1 RAB2B MIR3199-1 MANEAL SAP130 MTSS1 ENSG00000237601 SPARC ZNF18 LOC124900469 RN7SL521P NOL8 OSBPL1A LOC105370532 SDF2 ENSG00000258077 AC111170.1 ENSG00000225712 APLNR LOC105374796 TBC1D14
ADAMTS17 RBM22P1 ENSG00000259685 SPDEF ENSG00000264914 CNTN6 NPSR1-AS1 GRIP1 AL513523.3 PIK3CA ZNF213 SPECC1P2 MCOLN1 CMIP CD207 LINC02186 TPCN2 ZBTB6 ENSG00000228014 ENSG00000269646 LINC01586 AC016876.3 BNIP2 LOC100422497 ENSG00000250602
FOSB ARPC2 AC135050.6 ENSG00000259286 MTTP GABRA6 TTI1 AL158151.3 WDR70 GLRX3 MAP4K4 ENSG00000217004 RPL10P1 ENSG00000197943 PRAMEF31P ARPC4 AC022098.2 RBM47-AS1 SNRNP40 ENSG00000271547 FBXO16 GBA3 AC095059.1 SCG5 CALR3
ZNF318 EIF3M CCNB1 SYF2 ENSG00000261072 PHLPP1 INTS11 ENSG00000255136 ENSG00000237687 ACAP3 LOC105369167 AC103987.2 CBFB LOC101927377 LINC02047 TMEM126B SYNM NIPSNAP1 TIMM9 OR2G3 C8orf74 WIPF1 RYR3 BIRC3 MAT2A
ONECUT1 TPD52 POPDC1-AS1 SLC44A4 ENSG00000224602 ENSG00000280002 PPY AC025165.5 ZCCHC17 MIR141 RBMX BPTF KMT5C C1orf54 ENSG00000235408 PADI2 LMF2 Z95114.4 HIF1A-AS3 H4C2 ARL2 GET4 MED29 MIR5581 AC004053.1
RPL15 PFDN1 ENSG00000272556 RNVU1-14 CYP4F2 TMEM175 ENSG00000250886 ZNF449 FAN1 IRF2BP1 H2BP9 TGFB1 ENSG00000257777 AC127521.1 SNORD115-39 RNU6-125P ENSG00000258012 SAA2 AP005899.1 USP16 TMEM147 COLGALT1 RANBP1 RNU6-580P ENSG00000257835
SLC29A4 AL161785.2 SFSWAP AC040170.1 FEZ2 DLST STAMBPL1 ENSG00000267456 AC011374.1 AGO1 COP1P1 ENSG00000253981 PLCH1 ATP10B MIR4675 ENSG00000236255 RRAGB ENSG00000227179 ITGA9-AS1 LOC124900428 LINC01852 ADI1 ARGLU1 GDF11 ENSG00000254192
ACADVL FBXL15 RN7SL218P RNVU1-3 MIR4251 AC074344.2 PCED1A HIF3A ENSG00000236763 DNAJC25-GNG10 MIR7848 ENSG00000280426 ENSG00000280050 MISP3 STARD10 LST1 MIR1912 AC008033.3 EFCAB10-AS1 BSN MIR6080 AC018362.1 SLC12A2 CALCOCO2 ECE1
TAF6 RNU11 GUCY1A2 AC087164.1 TTC38 ENSG00000122043 ENSG00000260565 WHSC1L2P S1PR2 ENSG00000267634 RFC4 TCAM1P RNU6-992P ENSG00000249352 H4C1 SETD3 COX5BP2 ENSG00000279121 ENSG00000243583 CALU RNU6-1232P CTSV CDH16 ENSG00000235813 ENSG00000249967
TRIM21 NFYA FCRLA ENSG00000264296 ZNF826P TMEM218 CRPPA-AS1 TENT2 TACSTD2 CHRM3-AS2 LINC02090 BICRAL AC084855.1 EZH2 ENSG00000232830 ENSG00000184523 ENSG00000259709 AC130371.1 CXCL2 RN7SL240P EVI5 NUP35 UXT ZDHHC7 RNU4-30P
NRTN LINC03235 RN7SL832P RGS20 RPL36AP21 AGA FBXO47 ENSG00000278945 ENSG00000256280 AC145207.6 IL17RD RPL21P134 ZDHHC4 RNU6-936P CITED2 PHYH DGKB TMSB4X ERGIC2 ENSG00000131885 RIOX2 H2BC13 AC106820.3 ENSG00000214106 OPTC
FAABTP RARB ENSG00000260113 ENSG00000272662 ENSG00000250562 MIR5683 VMP1 TMC3 P2RY10 GLYATL1-AS1 ENSG00000250403 HIP1R ENSG00000255727 ENSG00000224647 ENSG00000231764 ENSG00000254553 ENSG00000180189 CDC40 NDC1 AC093248.1 ENSG00000251015 GNA11 NLRP14 NSUN4 STK24
RNU7-93P IRF9 LRP6 OASL ENSG00000226961 CCDC83 ENSG00000214298 RNFT1 S1PR4 BX470209.2 GIGYF1 ZNF554 THRB DOHH AC129510.2 FDFT1 C11orf86 LINC01291 UBE2CP2 BATF RN7SL369P ENSG00000255050 CYP11A1 CATSPERD MVK
NME7 COMMD9 RPSAP36 CCNO ZNF670-ZNF695 ENSG00000279488 SHROOM4 ENSG00000249763 NOAZFP LOC646506 U8 MPPE1P2 AANAT UBP1 BAIAP2L2 FTH1 LINC01928 TCF25 PAPPA2 TXLNB AC006450.1 TEDC2-AS1 LINC00881 MIR1243 ENSG00000274874
SLC38A3 ENSG00000222744 ENSG00000279658 PANK1-AS1 NGEF RN7SL688P PPP2R1A MS4A10 RPS2P51 C22orf46P BCOR KTN1-AS1 LINC02532 LINC00685 ITIH5 ANKRD44-AS1 HMGB3 CEP83-DT GEMIN8 FDPSP6 AP1G2 PPP4R4 ENSG00000224129 AC068880.3 SPAM1
RHBDL2 TLN2-AS2 SMAD3 LOC102723604 AC078851.1 LRATD2 CLEC2L ENSG00000270977 SLC50A1 ENSG00000251447 SSTR1 PDCL3P7 PPAN NDUFA3P2 ZNF267 AC004241.4 SUMO3 ENSG00000280161 ENSG00000249593 AL512408.1 AC092068.1 ENSG00000279334 RBM28 ZCCHC3 ENSG00000252045
TRAJ39 FLAD1 SNU13 ENSG00000231236 PTP4A1 LOC124902623 PBLD AC010913.1 LGALS3 ATR METAP1D TLDC2 AKIRIN2 NINJ2 ERG L3MBTL2 RN7SL381P LINC02245 CDKL2 XAGE5 ENSG00000262772 MAFB ENSG00000248587 AC012485.1 EFR3A
REEP1 ENSG00000224427 KCNMB4 ENSG00000224366 WNK3 PRKAR2A-AS1 LINC02026 TTN ENSG00000212051 UACA ENSG00000280327 AL121988.1 SNORA53 MYT1L EIF3L ENSG00000231113 RPL22L1 TRMT61B ZNF83 RPL19P9 FLJ16779 THBS1 ENSG00000203855 IGHV1-2 ADGRF5
SNTG2 ELOCP18 RAD51-AS1 SELPLG AL355076.2 ENSG00000255045 ENSG00000204637 H2AC6 MTCO3P22 ENSG00000273782 ENSG00000254762 ENSG00000256283 LINC03135 DNAJC21 POMZP3 LOC124900887 LINC01010 RNF10 AC090115.1 OSGEP SETD1B ST8SIA4 MNX1-AS2 AC010280.1 GRM8
